# Tbx6 (T-box 6) (part 2 of 2)

Organism: Mus musculus
Source: TFLink, small- and large-scale evidence

Targets, continued:
Tceanc2, Tph1, 6430550D23Rik, Czib, Dcp1b, Pias1, Psma5, Sec23b, Wnk1, Cspp1, Snhg16, Alkbh3, Uba1, Cdkn1b, Phf12, Snrpd2, Gon7, Gstz1, Chtop, Srp19, Kcna1, Ears2, Sdha, Ccdc157, Ctsc,
Tmem106b, Sdhb, Wdr45b, Slc27a6, Mpst, Rcor2, Pld3, Pgbd5, Snx27, Gart, Cpsf2, 4930558K02Rik, Thrap3, Rpl38, Psmd2, Ccdc85c, Snx5, P2ry2, Arid3a, Naa15, Lrp8, Xrcc3, Dhx34, Zfp148, Clic4,
Agtpbp1, Eif4a3, Ralgps2, Ints6, Efs, Sgcb, Tulp3, Ccdc34, Unc45a, Rab3b, Uvrag, Sem1, Tob2, Bccip, Rpap2, Pou6f1, Srp14, Rpl34, Nelfb, Arpp19, Tmem11, Zfat, Ttc23, Asphd1, Uevld,
Man2a2, Tmem40, Syt13, Rnf227, Gm5447, H2ac18, Polr2e, Qpctl, Fads1, Kpna3, Cat, Gata4, Dnajb11, Mmel1, Hook1, Ufl1, Mreg, Svop, Ppp4r2, Tulp1, Pierce2, Sox11, Kcnh1, Smim14, Sac3d1,
Mrpl21, Ankhd1, Nsmce1, Cox6c, Mageb3, Rictor, Elfn1, Lrrc8a, Neurog1, BC049762, Ube2t, Chd8, Fbxo10, H2bc7, Erap1, Zkscan1, Idi1, Mmgt1, Pigb, Pcgf1, Wdr11, Ttll1, Akap10, Hmg20b, Map3k9,
Bacc1, Ier5l, Epn1, Fam227a, Gmfb, Vps45, Arhgap12, Gm5468, Gabarap, Trmt11, Abcd1, Pcca, Robo4, Napg, Ssr3, Zmat5, Vps8, Foxn3, Tmem116, Nckap1, Tom1, Nrros, Supt4a, Qdpr, Tcea1,
Polr3c, Atxn3, Polr1h, Tuba4a, Cutc, Ppp1r14b, Myl6b, Slc36a4, Foxred1, Gck, Cbx6, Pura, Uhrf2, Zfp568, Grin2c, Cadm1, Nfe2l1, Knop1, Cdk2ap2, Slc38a7, Abca17, Arl5b, 2810408A11Rik, Scarb2, Smpd2,
Dmac2, Mars2, Zdhhc24, Cdk20, Rmnd1, Cdc6, Arl6, Tpm4, C2cd2, Rnf214, Farp2, Nemp1, Rab1b, Hipk1, Ascc2, Smad3, Csrp1, Acbd4, Cend1, Cit, Abhd4, Ccdc126, Nup133, Necab2, Eif3b,
Nktr, Mpv17l2, Iffo1, Cnot7, Mllt1, Naa35, Anapc7, Taf12, Smg1, Ptpn7, Dop1a, Zfp263, Nxt2, Hint2, Itgb1bp1, Gm10699, Rpl23, Teddm2, Asnsd1, T, Rps9, Hapln4, Tmem62, BC053393, Eif5a2,
Erh, Sgsm3, Szrd1, Cd160, Hpse, Cdhr1, Uchl5, Sack1d, Ankrd13d, Bcor, Cyb5d1, Id4, Crtc1, Dennd6b, Chaf1a, Cnih4, Yipf5, Samd8, Vps35l, Irx3, Ulk3, Ppp2r3c, Snap47, Proser2, Snd1,
Exoc2, Dus1l, Foxg1, Ift20, Trmt6, Fry, Gdpd5, Znrf2, Chchd3, Terb1, Rasl11a, Trim21, Cry1, Gm11168, Cdk9, Zmynd15, Dcp1a, Ctnna3, Pcnx3, Igf2bp3, Mrpl30, Gabbr2, Phlda1, Zfp560, Colgalt1,
Ddias, Dzip3, Dock11, Mcfd2, Mcm3, Slco5a1, 1810062G17Rik, Atp5mc2, C1qtnf1, Uba52, Thumpd3, Kif14, Paics, Tsg101, Ctbp2, Nomo1, Klhl3, Atm, Etfrf1, H2ac6, Cenpx, Fto, Iqch, Pole2, Fgf9,
Zmpste24, Usp37, Uap1l1, Ssu72, Chrna7, Fyttd1, Sumo3, Phf21a, Fam110d, Myl9, Eef1g, Hydin, Med18, Atf5, Sp9, Grk4, Unc119b, Tbc1d9, Zmynd8, Wdr48, Cenpk, Mnd1, Cfap70, Prr12, Psmd11,
Fastkd3, Clstn1, Tmem63b, Dvl2, Inpp4a, Kdm8, Fzd2, Trim25, Rnf220, Exph5, Tbkbp1, Xrn1, Smarcd2, 2310057M21Rik, Efhd2, Bard1, Otud5, Abi2, Fam131a, Mrpl12, Ppp1r9a, Aoc1l3, Sepsecs, Smtn, Pcdhgc4,
Atp2c1, Ankle2, Wtap, Zfp219, Pak4, Lmtk2, Armc1, Sptssa, Cenpw, Cdk16, Crhbp, Sdcbp, Slc37a3, Kctd9, Cdc42, Frat2, Ufd1, Cnpy2, Dgkz, Primpol, B3galt6, Ntng2, Yy1, Kiz, Col6a4,
Fam169b, Phactr4, Yeats2, Pacrgl, Pou3f3, Abcb9, Rasef, Cacna1h, Mbtps1, Mrc1, Fam90a1b, Spsb4, Ptgs1, Rpgrip1l, Nat10, Arid2, Gpbp1l1, Kdelr2, Spc24, Hoxd4, Samhd1, Anapc16, Ift70a1, Vps72, Kcnmb4,
Grhl3, Epc2, Mrpl40, Rab14, Spred2, Hexim2, Vps28, Otud7b, Mtx1, Rnd2, Psenen, Coa3, Acss3, Aldh3a2, Mgarp, Pik3ca, Rnf8, Pla2r1, Rnf41, 1110004F10Rik, Sat1, Smad6, Aph1b, Timm13, Bpi,
Sptlc2, Guk1, Pnpla6, Abca3, Prox2, Npat, Sft2d1, Lgmn, Sp5, Lhx1, Rnf7, Dnali1, R3hcc1l, Dtx3, Msantd2, Pdik1l, Atg4d, Cul7, Brd9, Cntd1, Jtb, Ubqln4, Rab34, Ccnb1, Rbms1,
Retreg3, Mxd1, Elmo2, Tfrc, Stx7, Mctp2, Lztr1, Prdm8, Trappc9, Gpt2, Rpf1, Pdzd7, Gm2a, Prkcb, Dclre1c, Pcif1, Fdps, Myorg, Gm26965, Grwd1, Mmd2, Srr, Duox2, Glo1, Ufsp2,
Nop53, Rps19bp1, Glod4, Tsc1, Rab10, Fkbp10, Wdr53, Tbx15, Ppp4r4, Slc30a2, Pard6a, Sap30, Tmem88, Gle1, Map2k6, Mex3b, Slc7a7, Gtf3c6, Tdp2, Ccnj, Hdgf, Foxp4, Taldo1, Map3k11, Rnf141,
Irf9, Spice1, Hdhd3, Tmem41b, Rbak, Ube2k, Abitram, Ube2g2, Rab3gap1, Zcchc7, Herpud1, Sema6c, Dolk, Ptges3, Fam187b, Rai1, Ankib1, Xpo4, Ptpru, Mitd1, Vrtn, Setx, Rhod, Fitm2, Rfng,
Prepl, Wnt8a, Pgam5, Smyd4, Hinfp, Ccnk, Tbc1d2, Spart, Urgcp, Etl4, Tars2, Dhrs13, Trpc1, Pdk2, Xkr4, Mrpl42, Asl, Ano10, Setdb2, Zfp189, Usp1, Slc25a44, Orc5, Ptpn5, Ripply2,
Map3k12, Zfp707, Trim41, Nr3c2, Herc4, Gtf2ird2, Wdhd1, Tmem170, Dchs1, Map1lc3a, Pogk, Frs3, Lef1, Fscn1, Atp5mc1, Rab5b, Rhpn2, Cep89, Bmp2, Tubgcp5, Zfp286, Git2, Aptx, Slc39a3, Prpf40b,
Ccn1, Sf3b1, Atxn2l, Sh3bp2, Ola1, Tns1, Rprd1b, Zdhhc14, Pank3, Ifi30, Coro1c, Naa20, Ptgir, Rpl12, Vps51, Slc38a6, Cyb5r2, Eri3, G6pc3, Plxnd1, Adra1d, Snrpa1, Pdlim3, Acvr1b, Vwa3a,
Castor1, Ddhd2, Egflam, Ift46, Nol4, Gpx3, Pde12, Chst2, Slc11a2, Pik3r1, Tbcc, Polr2b, Cox7a2, Ube2e1, Dpp6, Sec11a, Gramd2b, Syce2, Med9, Wdpcp, Crlf3, Lrrc14, Abt1, Styx, Sf3b3,
Akirin1, Galr3, Rcc1l, Helz2, Sgms1, Cxcl12, Ube2n, Ppme1, Hyi, Cpap, P4hb, Tcam1, Calm2, Cep97, Tcf19, Ppat, Fam78a, Hspbp1, Haus8, Fubp1, Pofut2, Tmem183a, Itpripl1, Gga2, Six6,
Dnai7, Irf2bp2, Gar1, Cdc42se1, Atf2, Tpm3, Srpra, Pex11b, Phb2, Rgs3, Tmem223, Kctd5, Ptk2, Cisd2, Sinhcaf, Rreb1, Fimp1, Tmem167, Shprh, Eif4g3, Atf3, Cops7b, Mrps18c, Myl4, St8sia4,
Cst3, Snap25, Psme4, Abhd13, Rps3, 2310033P09Rik, Dcph1, Ganab, Larp1, Fosb, Sdf4, Ywhab, Septin6, 4933406P04Rik, Armc10, Ppp4c, Adam22, Sptlc1, Cs, Dus2, Rps23, Dph3, Ark2n, H2ac15, Kif17,
Bglap3, Pgm1, Rere, Eif1b, Thra, Pea15a, Lyrm7, Rbmx, Marchf4, Iftap, Dcps, Rab2a, Tlcd3a, Ctdnep1, Hs3st3a1, Fbxo46, Tomm7, Srd5a3, Slc75a1, Nudt21, Ca11, Zfp677, Lfng, Adamts1, Vasp,
Prr3, Rnps1, Tro, Palm3, Phtf2, Slc7a1, Cnbd2, Shisal2b, Gm28051, Pcid2, Il4i1, Wiz, Mical1, Cep70, Rbm6, Ddx41, Zfp467, Polr3h, Emc9, Kif3c, Arl4c, Dhx35, Arfgap1, Nr1h2, Erbb2,
Abhd18, Ilf3, Smarcc1, Mbd2, Elapor1, Ankrd39, Bbs10, Nmbr, Pcbp2, Hs1bp3, Brsk1, 1700012A03Rik, Plekha6, Adarb2, Smu1, Glrx2, Zfp84, Nploc4, Stambp, Itga9, Tanc2, Hdac5, Plekhh3, Elf1, Rpl31,
Pou5f1, Dcun1d2, Adgrb3, Epha2, Rpf2, Napepld, Macrod1, Tas1r1, Nkx2-9, Mkks, Rasgrp2, Erp29, Vps13d, Klc3, Fam161a, Hdhd5, Ctu2, Mrpl18, Actn3, Wdr18, Slc25a25, Mzt2, Sf3a3, Nt5m, C1ql1,
Cep131, Mpzl1, Hsp90ab1, Plin5, Foxo6, Snx15, Nr1d1, Junb, Lsr, Kcna3, Dnajc16, Sox4, Fah, Gatc, Cd82, H2ac4, Mfsd2b, Mdc1, Tll2, Szt2, Ankrd66, Alyref, Snx1, Pax1, Runx2,
Cdt1, Aldh9a1, Ccdc158, Oxnad1, Mkrn2, Snrpb, Zc2hc1a, Pgk1, Itga6, Tctn3, Tbrg4, Vrk1, Nabp2, Dbp, Ggps1, Gtf2h4, Armc8, Ralgapa2, Ythdf1, Prrg4, Eif3k, Mtus2, Cfap57, Cpsf3, Msh5,
Epb41l5, Prpf38a, Nr1h3, Ppid, Satb1, Rnf19b, Gm21985, Gm527, Dnhd1, Rpa3, Mydgf, Grpel1, Spink2, Clcn2, Rnh1, Isca1, Kbtbd2, Tbc1d23, Gm28043, Plaat3, Dennd2c, Ccdc71, Zfp960, Hecw2, Slc25a17,
Cmc2, Ptpn4, Knl1, Anxa5, Rnf166, Slc25a51, Zfp111, Cnn3, E2f4, Bnip2, Rps2, Parp11, Ttbk2, Cox8a, 1810024B03Rik, Ccng2, Dnajc5, D430019H16Rik, Lca5, Tsn, B4galt7, St6gal2, Fn3krp, Pinlyp, Tfcp2,
Cyyr1, Csrnp2, Fkbp11, Efna5, Scn2a, Mief1, Tmem216, Ecd, Eef1akmt3, Srebf1, Mospd1, Zc3h6, Rabl3, Rpl29, Ift57, Etv4, Eloa, Scarb1, Ampd3, Ctdspl2, Hnrnpu, Lbhd1, Micos10, Zfp664, Tmed4,
Tmem214, Rimbp2, Commd2, Pdxp, Ptafr, Acsl6, Ints7, Serpina3i, Crebl2, Rgcc, C1qbp, Cdk12, Exo5, Fcho2, Calm3, Sh2d3c, Kif7, Rdh11, Eif5b, Atp6v1f, Fth1, Spata32, Prelid3b, Bahcc1, Dicer1,
Med12l, Chmp5, Rfc1, Mex3d, Sfxn3, S100pbp, Samd4, Diablo, Srprb, Krr1, Tmem203, Smg5, Spata7, Rab11fip1, Tnfaip8l2, Ifrd2, Fam167a, Irx2, Pop1, Tab3, Hoxb2, Spink10, Abhd12, Arl16, Kifbp,
Jmjd7, Lrba, Dnpep, Smad4, Maea, Hspa12b, 4931422A03Rik, Camkmt, Wdr4, Ccdc134, Hax1, Ebna1bp2, Frmd4b, Arfip2, Psors1c2, Pdss1, Dynlt1, Adk, Asph, Timm8b, Serpini1, Rab6b, Prpf39, Abca2, Slc39a9,
Hic2, Vkorc1, Tnpo3, Ids, Tfam, Avpr1b, Rex1bd, Srsf2, Ankrd35, Phf13, Exosc1, Lpin2, Stmn2, Aagab, Mcm8, Dnajb2, Tm7sf3, Dbr1, Pgls, Morf4l2, Mbip, Arhgef1, Anxa11, Ptpn18, Zfp941,
Sacm1l, Acsm3, Sh3bp5, Crcp, Mybpc1, Mfsd11, Dcaf17, Nanos1, Dnlz, Col9a1, Abca16, Rabl2, Hcfc1r1, Hacd3, Ift22, Slc68a1, Ptpn23, Cers2, Rcan3, Xylt1, Ccdc6, Zfp597, Edem3, Glb1l, Slc25a23,
Tmem67, Aig1, Coro7, Pitpnb, Ice1, Ccdc30, Chchd5, Dad1, Il15ra, Dtd1, Hmgcs1, Zng1, Zdhhc16, Wbp2nl, Parg, Psmg2, Daam2, Fbf1, Apoo, Nhlrc3, Ttc9, Thop1, Nsf, H1f2, Nudt2,
Rbm38, Gab2, Zfp512, Tarbp2, Nup188, Smc6, Trim68, Wdr1, Api5, Pms2, Triap1, Mtfr2, Rnaseh2a, Dennd4a, Phrf1, Katna1, Asf1b, Ninj2, Plpp2, Tfdp1, Atg101, Trim44, Med6, Dek, Emc10,
Atg13, Tgtp2, Cc2d1b, Pym1, Shd, Drap1, Mrpl41, Abca8b, Sec23ip, Samd12, Rnf167, Gm42906, Gm42688, Polr2h, Rhoa, Gm5444, Atpaf2, Ndufb6, Calhm2, Dnase2a, Ing4, Azin1, Ten1, Mettl21a, Mrpl20,
Nherf1, H2ac20, Pus7l, Ints4, Gm7008, Myl2, Nxf1, Dapk2, Spink4, Ubl3, Myf5, Cep295nl, Trib2, Timm44, Ppil3, Bscl2, Lrrc75b, Senp7, Xrcc4, Gm42957, Lhx9, Pcgf3, Gria4, Sidt1, Rnmt,
Nsd3, Zeb1, Atosb, Rpl10a, Pigu, Grpel2, Son, Dhcr7, Tmem60, Tdrkh, Fbxo3, Dcun1d5, Ergic2, Ascc1, Nxph4, Psph, Ssh3, Krtcap3, Cep78, Taf4b, Mfsd8, Wbp1l, Gfra2, Nfkbiz, Abhd10,
Lrrc9, Stip1, Psmb2, Bahd1, Atp1b2, Zfp446, Shc1, Ttll5, Med8, Scamp3, Cmtr2, Tmem242, Arid4b, Atf6, Kdm5b, Rab3d, Cmc1, Cidea, Ndrg1, Wnt11, Ptgds, Pex11g, Maoa, Susd6, Sec31a,
Klf9, Sav1, Ypel3, Nmd3, Chmp1a, Syt7, Pla2g6, Bag3, Fahd2a, Ano1, Mnt, Crnkl1, Dnajc7, Phlpp2, Ca2, Tcerg1, Pip4k2a, Mybl2, Zpr1, Cfap36, Mpz, Usp19, Blzf1, Incenp, Psmd8,
Inafm1, Gm10428, Catip, Slc25a14, Acbd3, Micu2, Nol9, Marf1, Tlcd2, Mapk7, Pcbp1, Tlk2, Ing5, Las1l, Lrrc45, Tfeb, Traf7, Dusp13, Cap1, Prx, Agfg2, Fgf21, Thoc3, Gadd45g, Pex10,
Slc25a27, Pafah1b3, Hepacam2, Msmo1, Rora, Lrrc40, Cbr1, Adat3, Got1, Recql5, Gdpgp1, Lamp1, Pawr, Tst, Os9, Anapc11, Helt, Zbtb1, Hpf1, Gpr137c, Clptm1l, Dnaja1, Asb15, Cc2d1a, Cnppd1,
Pacrg, Dach1, Rnf25, Mrpl52, Nsun6, Slc39a1, Ndufv1, Dlg4, Mynn, Taf5l, Skp2, Slc39a4, Phpt1, Scpep1, Cox5b-ps, Cep63, Dgcr8, Vcl, Ppm1g, Atp11c, Aqr, Mia3, Acox1, Foxred2, Tra2b,
Inppl1, Riox1, Arvcf, Kdm5c, Vps4b, Tesk2, Spast, Lias, Gpr35, Paip1, Plcb1, Rhbdd3, Mims2, Ube2z, Dtnb, Prss36, Ppp1r7, Helq, Cfd, Skp1, Cdk4, Cfap20, Tmem50a, Flywch1, Osbpl1a,
Pmm1, Pik3c2a, Rps6, Chst12, Rint1, Sec22c, Mamdc4, Hat1, Coxfa4, Fastk, Aldoa, Gmcl1, Nup50, Strbp, Tspan3, Fgd5, Pola1, Tent2, Fbxl13, Rwdd4a, Adamtsl2, Slc4a11, Rabggta, Bud23, Lrp1b,
Dnajc9, Ptcd2, Dph6, Aplnr, Ncapg2, Fbxo30, Trmt2a, Slc35b1, Cyp4f17, Rnf135, Speg, Syt14, Gm10762, Tyw5, Mrps15, Cdkn3, Pdgfra, Epc1, Fam133b, Maip1, Stat3, Pkn3, Banp, Manf, Bloc1s2,
Pet117, Rab24, Rab29, Ptpn11, Cd93, Zfp276, Med26, Brip1, Fkbp1b, Gmfg, Ssbp2, Sh2b1, Hibadh, Slit2, Lyrm9, Tfap2c, Cyb5r4, Tubb4b, Usp31, Gm49948, Nelfe, Lnx2, Gpc6, Nkiras1, Lig4,
A930004D18Rik, Nfyc, Jakmip2, Ndufs7, Cab39l, Stil, Mlycd, Tmem131l, H2-T24, Pcnx4, Med13l, Tmem135, Eif2b5, Tmem209, Zfp608, Hsbp1, Tsc22d2, Pcsk7, H6pd, Lztfl1, Exosc8, Dlc1, Arhgef10l, Kcnip3, Wars1,
Nxt1, Dhx9, Vkorc1l1, Dcakd, Kiaa0895, Xrcc1, Apc, Swt1, Bri3, Cand1, Rundc3a, Tob1, Cdk5, Clcn6, Atp6v0d1, Cited2, Lonp2, Phf21b, Ndel1, Zfp229, Auts2, Ythdc1, Abcc5, Wdr26, Lamb3,
Mapk6, Dll1, Cpm, C1d, Gm21974, Pfkfb2, Zmynd19, Rnasek, Clpb, Rad54l, Elavl2, Tmem248, Mdh1, Uvssa, Rbck1, Gm28042, Cep76, Ddx42, Tyw1, Zdhhc3, Snx14, Oaf, Slc35b4, Cyp2s1, Pop7,
Oga, Atxn10, D5Ertd579e, Pik3ip1, Gm27021, Tbxa2r, Bcap31, Scamp4, Aimp2, Socs7, Map2k4, Pik3cd, Itsn1, Rab5c, Kmt2a, Acot13, Tsr3, Btaf1, St3gal2, Endov, Antxr2, Lrrc57, Ubn1, Metap1, Spns1,
Hnrnpa1, Use1, Hnrnpul2, 1700010I14Rik, Orc4, Prr19, Cchcr1, Mta2, Dnaja2, Synrg, Rsrc2, Lgr4, G2e3, Pkp1, Ttc41, C1qtnf2, Wrnip1, Uck2, Wdr89, Pdzk1, Srcin1, Smndc1, Atp1a1, Grm2, Dock10,
Ankrd28, Cdc14b, Pom121, Susd5, Slc66a2, Lamtor2, Birc6, Josd1, Mcu, Katnal1, Meiosin, Zfp706, Tecr, 6430548M08Rik, Catspere2, Rmdn1, Tmem119, Tmed2, Pdlim2, Men1, 2310022A10Rik, Cltc, Alg5, Casp2, Txndc9,
Casp3, Cox15, Tbc1d15, Brix1, Rab11a, Kif23, Comt, Ptdss2, Sort1, Ranbp1, Myom1, Iqcc, Ckb, Get1, Fastkd2, Ttll11, Dhps, Ppm1m, Phf23, Ypel1, Mrm3, Nlgn2, Taok2, Mcts1, Pabpc4,
Tex35, Dynlt2b, Skic2, Tgs1, Actr8, U2surp, Fbxw8, Synpo, Adgrv1, Orai3, Slc26a5, Cd70, Ccdc77, Naa40, Epb41l2, Cyhr1, Elovl6, Pabpc4l, Vamp3, Zfp94, Harbi1, Nobox, Mbd4, Tnfaip1, Amz2,
Ccdc12, Pthlh, Clasrp, Syt11, Paxx, Rpl41, Edf1, Dhx33, Ost4, Ptpn12, Mad2l1, Unk, Psd, Fancm, Tex264, Vars1, Zbtb8b, Adam10, Rad51ap2, E030030I06Rik, Kcnd3, Ldha, Mrpl44, Stk35, Foxa2,
Timcc, Thoc6, Ndc1, Kcng3, Lypd1, Coq2, Kcnc1, Anapc5, Rmi1, Wwp2, Akap7, Flcn, Cul9, Ggnbp2, Aip, Mcm2, Gm10719, Kyat1, Zfp703, Mrps17, Abcc2, Slc38a8, Dsp, Tmem126b, Btbd19,
Hus1, Rrp9, Tmem170b, Aup1, Maskbp3, Wdfy1, Cnnm4, Nop14, Itpr1, Crebrf, Sulf1, Tmem256, Papolg, Eaf2, Adss1, Serinc3, Gid4, Nacc1, Nup93, Btbd10, Rbm41, Tpmt, P2rx4, Ccdc163, Gpatch8,
Trappc2b, Gm20521, Uqcc6, Tusc2, Slc15a3, Mylip, Vangl2, Cdk18, Kmt2b, Arhgap25, Crtam, Gpank1, Cacng2, Dgkk, Acot7, Pals2, Shox2, Cep41, Atp2a1, Zfp952, Eif4a2, Acy1, Tmem53, Nedd8, Lgals8,
Slc25a40, Pin1, Lekr1, Senp5, Polr1d, Mgat1, Bag1, Selenom, Slc16a1, P4ha3, Zfp239, Srsf11, Smg6, Rdh5, Crlf1, Rtf2, Scaf1, Tmem165, Tprg1l, Pde6d, Zfp524, Kctd20, Proser1, Chchd6, Snapin,
Ndor1, Tle1, Agps, Cisd1, Zfp975, Sec13, Manba, Ppih, Depdc5, Cachd1, Ndufaf4, Zfhx4, Mamstr, Zfyve26, Nradd, Glmn, H2bc14, Tmem59, Rps8, Map1b, Eif3c, Rundc3b, Sec23a, Snrpa, Wdr54,
S100a1, Spag9, Gdpd2, Twf2, Pgap4, Arl10, Ntmt2, Ppwd1, Gm29427, Arf1, Madd, Tnk1, Znrf1, Rbm22, Cnnm3, Azi2, Ilrun, Dus4l, Chst15, Cldn6, Mgat2, Tmem107, Ciao3, Gorasp1, Tbc1d19,
Urb2, Spred1, Txndc17, En2, Rwdd1, Tbl1xr1, Stk38l, Cfap184, Hhatl, Gatd1, Tnks, Cldnd1, Ciapin1, E2f5, Hhex, Serac1, Tmem260, Zbtb7b, Kctd10, B3gnt5, Set, Letmd1, Relb, Htatsf1, Nin,
Btbd9, Ptk7, Cog4, Kremen1, Lars2, Actc1, Gmeb2, Osgep, Coasy, Rfc4, Neurl4, Med11, Atp5po, Sp6, Zdbf2, Trappc1, Cer1, Ppp1r21, Eya3, Selenov, Lzts2, Aplf, Rnaseh2b, Taok3, Nucb1,
Nutf2, Cwc15, Tmem145, Vma12, Sf3a1, Stxbp2, Denr, Kazn, Gm9776, Phtf1, E4f1, Ecm1, Strn4, Tmpo, Usp4, Cryzl1, Stk25, Ulk2, Itfg1, Hikeshi, Hlf, Ntan1, Rad23a, Kpnb1, Tnip1,
Slc1a5, Cfap44, Gskip, Txnl4b, Atxn7l1, Meis3, Tspan33, Mns1, Kdm3a, Prorp, Fiz1, Sf3b2, Tom1l2, Cdk13, Slc40a1, Polg, Mepce, Abca7, Hnrnpl, Nol10, Tdrd3, Ptms, Chmp7, Sugct, Arl4a,
Zfyve16, Ccpg1, Ccdc191, Degs1l, Garin5a, Washc2, Txnrd2, Tgtp1, Fzr1, Mrpl45, Itch, Akirin2, Zfp771, Cyren, Slx4ip, Chd4, Tmem121, Slc4a2, Ankrd9, Ice2, Cacna1c, Nelfa, Haus1, Prkcq, Ipo8,
Ube2q1, Syf2, Utp23, Ttc7, Sord, Pum1, Foxa3, Irf5, Alox15, Apbb1ip, Ppara, Afg2a, Rbm5, Srrm2, Smim5, Cdv3, Cdc26, Ak1, Zc3h12d, Ipmk, Trabd, Spcs2, Tcf25, Gpam, Spout1,
Map2k3, Ppm1b, Tcp1, Mtfr1l, Ociad1, Ier2, Chpf2, Tspan12, Sde2, Apbb2, Rnf43, Hsdl2, Pcbp4, Ap4b1, Utp3, Zfp2, Rhpn1, Golga5, Mrpl3, Cdk11b, Tfg, Rsl1d1, Pphln1
